pseudouridine synthesis (GO:0001522)
Danio rerio, FishEnrichr library GO Biological Process 2018

Set type: genes annotated to a Gene Ontology biological process

Genes (10):
- dkc1 (dyskerin pseudouridine synthase 1)
- nhp2 (NHP2 ribonucleoprotein homolog (yeast))
- nop10 (NOP10 ribonucleoprotein homolog (yeast))
- pus1 (pseudouridine synthase 1)
- pus10 (pseudouridine synthase 10)
- pus3 (pseudouridylate synthase 3)
- pus7 (pseudouridine synthase 7)
- pus7l (pseudouridine synthase 7 like)
- pusl1 (pseudouridine synthase like 1)
- trub1 (TruB pseudouridine (psi) synthase family member 1)
